CYTH1
Homo sapiens, Harmonizome dataset Pathway Commons Protein-Protein Interactions

cytohesin 1. The protein encoded by this gene is a member of the PSCD family. Members of this family have identical structural organization that consists of an N-terminal coiled-coil motif, a central Sec7 domain, and a C-terminal pleckstrin homology (PH) domain. The coiled-coil motif is involved in homodimerization, the Sec7 domain contains guanine-nucleotide exchange protein activity, and the PH domain interacts with phospholipids and is responsible for association of PSCDs with membranes. Members of this family appear to mediate the regulation of protein sorting and membrane trafficking. This gene is highly expressed in natural killer and peripheral T cells, and regulates the adhesiveness of integrins at the plasma membrane of lymphocytes. A pseudogene of this gene has been defined on the X chromosome. Alternative splicing results in multiple transcript variants. [provided by RefSeq, May 2014] (NCBI Entrez Gene Database, 9267)

Link: http://www.ncbi.nlm.nih.gov/gene/9267
Set type: interacting protein
Association: protein-protein associations from low-throughput or high-throughput protein-protein interaction data
Measurement: association by data aggregation

Genes (246):
DRG1 NACA IL2RA CDK1 DNM2 SOS1 AP1B1 DYNC1LI2 CLTC G6PD GAB2 SLC25A24 ADAP1 XPO1 COPB2 CLIC1 DSTN IQGAP1 NAA15 SHC1 MX1 EFNA1 ARFRP1 RABL6 CUL3
RALB CDH1 GNPAT ARHGAP8 AIP EPCAM MAPK1 ACBD5 NSDHL PIK3CB PKN2 PTPN9 KRAS NHERF2 ARRB2 ETHE1 PDS5A SGPL1 GCN1 TMOD2 NRF1 SRC ARF3 ESYT1 CHMP2A
ARF1 SLC25A5 ARF6 PKM DTYMK IL2 DYNC1I2 STXBP5 PDGFRB DIAPH1 GRB2 XPO7 EHD1 PELP1 PIK3R6 SEPTIN7 CNOT9 PIK3CA VSNL1 IL2RG HLA-A SRPK1 MARCKSL1 FDFT1 LDHA
SQOR TPD52L2 TMOD3 ARF4 UBE2N SEC22B FNTA TTC39B CTNNB1 NUDT4 AGPS PITPNB REPS1 HSD17B4 MYH14 SLC25A1 SRP9 LBR TMEM33 FASN TLN1 SLC25A3 PHGDH TPD52 PDZD8
SEPTIN11 SPTBN1 BZW1 KPNB1 NHERF1 LLGL2 RAN UCK2 ACTB ARF5 HRAS PHLDB1 GNG2 AP3S1 RANBP1 PHB1 COPB1 MYO18A CYTIP ARL1 RAB11A PLLP JAK3 VPS51 RPN2
GNB1 CPT1A RPN1 ARR3 LCK AP2B1 SFXN1 ACADVL CYTH2 B3GAT3 ARCN1 MYH9 TSPAN8 ZC3H15 LAT SNX5 SRP72 EHD4 ACSL5 STARD10 PPP1CA CAPZB NIPSNAP2 IL2RB NSF
EPB41L2 LRRC59 SAR1A RHEB VAV1 ERAP1 NIPSNAP1 TRIM28 FAR2 SEPTIN9 TMEM109 CHMP4B AHNAK PDGFB GAB1 SCCPDH HLA-B HADHA PTGES2 ARHGAP1 CD9 PLS1 ACTA1 CYFIP1 NTPCR
DUSP23 SPTAN1 MYO1E PIK3CG CNN2 ITGA6 SRP54 ADD3 CFL1 CAPZA1 FANCI CSE1L ITGB2 ITSN1 CTNND1 TAGLN2 KIF5B SNAPIN LRPPRC BZW2 PIGS PRKCD RRAS HADHB SSRP1
TRIM23 SEPTIN2 ITGB1 RAC2 PLEK2 DYNC1H1 RALA LCP2 G3BP1 ECPAS PIK3R1 PTEN GAPDH SARNP EPHA2 TFRC NRAS TBC1D4 ESR1 ATP1A1 GRAP2 POTEE PTPN11 AKT1 JAK1
PFKP ALDH1B1 GNAQ HLA-H PGAM1 VTA1 PFKL CYTH3 TPM3 SCP2 ACP1 RAB6A IPCEF1 HSDL2 UBC COPA ADD1 ACSL3 ITGB4 LGALS3 LGALS4
